# mosaic variegated aneuploidy syndrome

Organism: Caenorhabditis elegans
Source: Alliance of Genome Resources disease annotations
Evidence codes: IEA electronic annotation

A syndrome that is characterized by cell mosaicism where at least one-quarter of cells have an abnormal number of chromosomes.

Associated genes (1):
- smc-5 (Structural maintenance of chromosomes protein 5): implicated via orthology, IEA based on SMC5 (Hsa)

Further genes annotated to more specific terms (2):
- mdf-1 (uncharacterized protein)
- pch-2 (Putative pachytene checkpoint protein 2)

Identifier: DOID:0080688
Synonyms: mosaic variegated aneuplody microcephaly syndrome; mosaic variegated aneuploidy syndromes; Warburton-Anyane-Yeboa Syndrome
Parent terms: is a chromosomal disease; is a intellectual disability; is a microcephaly; is a syndrome
Child terms with annotated genes: mosaic variegated aneuploidy syndrome 7 with inflammation and tumor predisposition (1); mosaic variegated aneuploidy syndrome 3 (1)
